Organism: Homo sapiens
Source: ChEA3 tissue library, lymphatic
Content: genes co-expressed with the factor in samples of this tissue

Co-expressed genes (300):
HOXC6, HOXC8, HOXC9, MEIS3P1, TMEM59L, SLC45A2, RP11-834C11.12, ECM1, MEIS3P2, PFN2, F3, TRAM1L1, IRX5, SNAP25, MESP2, TMEM179, IGFN1, PLEKHA4, AOX1, TWIST1, DLX1, BTC, DNALI1, ELOVL3, BMP1,
FKBP10, CLEC11A, KIAA1755, MARVELD1, PCOLCE, UCN2, ARL9, FOXE3, RAB34, FOXL1, C1orf122, SYDE1, CHPF, RTN4RL1, CGB8, MT2A, PKD1, PRRX2, COL25A1, HOXC13, IL36R, VGF, KCNS3, TRNP1, LGALS3BP,
PHLDA2, FN1, TCEAL7, KRTAP1-5, PCDHGC5, WNT5A, PCDHGA12, ARF4, ZNF454, ARSI, TIMP1, BEX3, FOXL2, TPBG, ALX1, CPA4, GPR62, CKB, EXTL2, CAVIN3, FZD2, EVA1B, SLC20A1, EID1, PRR16,
KANK2, PDLIM4, TUSC3, PYGB, S100A13, PLOD2, BCL2L2, SPON2, TRPC4, HTR7, TUBB3, CDKN2A, PPP2CB, NPTX2, GSC, SEMA3C, COL5A2, GSTT2B, BCHE, NTSR2, RGMB, NIBAN2, CRTAP, ALDH9A1, SHC1,
FBLN2, RAB13, CCDC89, SNAI2, MEIS3, BTG4, ARPC1A, GPC1, TIMP2, THY1, ITGA5, IL17RC, SATB2, HMGCLL1, AC009133.22, TLCD1, SMIM45, PLCB4, PDLIM7, CH17-472G23.1, HSPB2, AC004870.5, ZNF560, GCK, AC009237.17,
AC009238.7, AC004754.3, COL1A2, GPR39, PRSS36, NLRP10, HOXC10, TWF1, RP1-186E20.1, EPS8, CERCAM, NUDT12, COPZ2, TEAD1, FOXD1, BAG2, IGFBP6, RHBDF1, EFEMP2, TOM1L2, MMP28, ITGB5, PTGES, MRAS, COPS7A,
TPM2, BSG, EN1, MAGED1, C1GALT1C1L, C1orf53, TFAP2A, NFIX, POGLUT3, PFKM, CTSB, ZCCHC24, PNMA6B, CALD1, CST3, SRPX2, FBN2, MRC2, MAGED2, PRAC2, LOXL2, NRSN2, BCL2L2-PABPN1, RAB23, MORF4L2,
NEFH, GULP1, AC234582.2, COL1A1, LAMA1, RP11-50D9.4, MAP3K6, KIF7, TENT5D, PCDHGC3, DLX2, PKD2, FGFR1, NLGN1, NLGN2, SELENBP1, AAMP, HSPB2-C11orf52, GSTA4, LIMA1, GSTM3, CTD-3162L10.5, CSRP1, OCRL, WLS,
PLAAT1, FZD1, TTC8, ANKH, SGCB, GBX1, ANKRD36P1, CNIH1, TSEN34, SCARF2, AADAT, COL6A2, ARL1, PLPPR2, SLC25A4, FBLL1, CTD-2278I10.6, PODXL2, SCOC, MXRA8, EVC, TEX15, CD63, TNFRSF12A, OMP,
KRTAP2-3, CTB-60B18.22, NGRN, CD276, RP11-22C8.1, PTGFR, DSTN, FBXO16, HECTD2, CFAP300, NCS1, SDC2, CGB7, SELENOM, RNF11, YAP1P1, DZIP1, RP5-1121H13.1, IQSEC2, DYNLT5, ZNF703, SPATS2L, GLB1L, SLC16A8, COL6A1,
FKBP14, RTL3, FOXC2, MLF1, COL4A5, PAIP1, CAB39L, SNX18P12, PLA2G5, FAM162B, RP11-529A4.4, CCDC8, TAF13, CPE, ZBBX, DMRT3, RANBP3L, POMGNT2, MAST2, NXF3, IRX3, SH3BGR, RNF224, PPP1R12BP1, BOC,
NKX2-6, SLC66A1LP, SPX, GINM1, P3H3, CAPN2, TOMM20, PLXNB3, ZNF300P1, PACSIN2, TRPC1, IMPDH2, TEAD3, SOD3, KCTD3, LMNA, DIRAS3, TENT5B, ACTN1, GPSM1, MPP2, IGFBP4, CHMP5, PGRMC1, SOX15

Transcription factor: HOXC5 (homeobox C5)
